Disease: Gaucher's disease type III
Species: Homo sapiens
Database: Rat Genome Database disease ontology annotations
Description: A Gaucher's disease characterized by later onset and slower progession of neurological deterioration compared to type II that has material basis in homozygous or compound heterozygous mutation in the GBA1 gene on chromosome 1q22.
Identifier: DOID:0110959
Synonyms: Gaucher disease, chronic neuronopathic type; Gaucher disease, juvenile and adult, cerebral; Gaucher disease, subacute neuronopathic form; Gaucher disease, subacute neuronopathic type; Gaucher disease type 3; Gaucher disease type III
Parent terms: is a autosomal recessive disease; is a Gaucher's disease
Child terms with annotated genes: Gaucher's disease type IIIC (1)
Evidence codes: IAGP association of genotype and phenotype

Genes annotated directly (1):
- GBA1 (glucosylceramidase beta 1): IAGP from ClinVar; IAGP from ClinVar PMID:10079102; IAGP from ClinVar PMID:10636167; 5 more | susceptibility, IAGP from OMIM
